Transcription factor: ARX (aristaless related homeobox)
Species: Homo sapiens
Database: ChEA3 tissue library, colon
Content: genes co-expressed with the factor in samples of this tissue

Co-expressed genes (300):
PPP1R12BP2, PAPPA2, AC016739.2, PPIAP29, OR7E162P, RFX6, LDHAL6EP, SLITRK2, YWHAZP4, RP11-560B16.5, AC073069.2, RP11-1275J23.3, RPSAP18, RPL21P75, RP11-434D2.8, NRBF2P1, GEMIN8P3, LCE2D, RP11-16L9.1, GNG5B, BCRP7, CLK3P2, GNG5P3, MTCO1P15, OR4Q1P,
NF1P11, AC008753.3, EIF4HP1, KRTAP10-11, SPDEF, WWP1P1, RP11-524L6.2, RXRG, RPSAP33, LAD1, ABCC12, SPON1, TIMM10B, RP5-862P8.3, TXNP7, KLHL32, RP11-74K11.1, CCL2, LTC4S, RP11-420K14.1, CYP4F11, PPP2R1B, PCSK1N, RPL14P1, AC005014.5,
GPHA2, KMT5AP1, RP11-1060J15.3, MYO5C, SLC7A4, CREB3L4, RPL7P59, POTEJ, SERBP1P5, RP11-64B16.2, TYROBP, OR4K8P, MARK2, GSTP1, L34079.2, PABPN1, UCN3, CCDC89, PHB1P10, RP11-592N21.1, PBX2P1, PGBDF, UPF3AP2, ZEB2P1, RPL12P2,
TFF3, RP11-356M20.2, PPY, GTF2IP23, PRR13P5, LNX1, NPM1P37, U2AF1, CHMP2B, XYLB, WFDC2, HGH1, KRT19P1, IL9R, GAPDHP70, EFNA4, HNRNPA3P1, ZNF302, AC096664.1, CRACR2A, C11orf24, ATP5PO, IL31RA, TMX2-CTNND1, MAIP1,
PEX11G, LPAR5, DHRS7, RP11-1021N1.1, FAAH, KRT18P9, LRIG3, PET117, AGK, ACBD3, HMX2, KRT8P50, HEATR3, RP1-4G17.5, YWHABP2, AC125238.2, MYF5, CHADL, DHRS7B, RABAC1, SIK3, RP13-93L13.2, KRT8P34, CTD-2132H18.3, RP11-476M19.1,
GJA1P1, RP11-439L8.2, VPS37B, MTCO2P12, GAPDHP40, WDR20, SELENOS, GJB5, HSPA8P5, LRRC47, NALF1, SHPK, MUC12, CYP2S1, LEMD3, KCNJ3, SMIM22, SLC26A6, MTND6P19, VSTM5, RP11-466F5.3, TM4SF5, EXOSC10, UBTFL11, PTGER2,
EYA3, NEUROD2, HNRNPCL1, MICOS10P4, ANXA2P2, TMEM11, OR52J3, RPL36AL, RAB8A, TLDC2, SLC35E4, SPATC1L, LRPAP1, CCL7, COMMD3-BMI1, TMA16, HIC1, FMOD, SPIN2B, RP4-775C13.1, HSPB1P2, RPL15P18, ARV1, RP11-154D6.2, TCEA3,
IGHMBP2, PPIB, RCE1, KRTCAP2, HCG4P8, HSP90AB4P, NPM1P21, C15orf61, ZNF397, MUC5B, GFRA3, GALNT5, ATP6V1G1, KLLN, RGL3, KRT8P37, SPTSSA, DPP3, FABP5P11, IL2RG, TMEM238L, RPS2P4, RP11-599B13.6, IL1R2, FOXE3,
F8A2, TBL2, THAP7, TMEM25, KRT18P14, CLVS1, CLEC16A, ST3GAL4, AP000687.1, RWDD3, SLC38A12, HMGN5, CFDP1, RP11-346C16.2, TNFRSF11A, ACTRT1, HSD17B10, CIB1, R3HCC1L, AC127070.1, TMED9, DPPA4, FA2H, DYNLT2B, NDUFB4P1,
SLCO1C1, NPM1P27, MRPL32, ZBTB49, UBQLN4P1, CKS1BP6, CHGA, POLR3GL, IMP3, C19orf25, ABI3, SP2, PDE6G, RAB19, NCBP2AS2, RNF5P1, RAB7B, PLA2G10, SNAP23P1, NCALD, AC111200.7, CPB1, MGST2, BLNK, AC009133.22,
MED30, ACOX3, PRMT7, AC090958.1, ZSWIM4, ADPGK, CYB561, MLLT3, MED29, RP11-25H11.1, BCKDHA, MESD, SUSD1, TMEM126A, DCTPP1, PNLIPRP2, MED31, DHRSX, LPCAT4, UNC13B, RP11-685B14.3, ST6GALNAC1, SDCBP2, TRBV9, SPSB1,
ATG5, XYLT2, TMPRSS4, ATP6V1F, RNF121, GEMIN7, SNAPC5, C16orf89, TMEM42, PDCL, AC103564.6, WDR48, DNAJB1P1, GAPDHP2, IGKV1-12, GOT2, CADM1, RHBDL2, HSPE1, RP11-234A1.1, OCIAD2, CLTB, VRK3, EEF1A1P5, NUDT4B
